Organism: Homo sapiens
Source: Alliance of Genome Resources disease annotations
Evidence codes: IAGP association of genotype and phenotype; IEA electronic annotation; IEP expression pattern

Associated genes (19):
- HOXA13 (homeobox A13): marker via orthology, IEA based on Hoxa13 (Rno)
- HSD3B2 (hydroxy-delta-5-steroid dehydrogenase, 3 beta- and steroid delta-isomerase 2): implicated, IAGP PMID:14764821
- MIR200C (microRNA 200c): marker via orthology, IEA based on Mir200c (Rno)
- ZEB1 (zinc finger E-box binding homeobox 1): marker via orthology, IEA based on Zeb1 (Rno)
- MAMLD1 (mastermind like domain containing 1): implicated, IAGP
- SMAD3 (SMAD family member 3): marker via orthology, IEA based on Smad3 (Rno)
- CYP1A1 (cytochrome P450 family 1 subfamily A member 1): implicated, IAGP PMID:15579657
- PPBP (pro-platelet basic protein): marker via orthology, IEA based on Ppbp (Rno)
- HOXD13 (homeobox D13): marker via orthology, IEA based on Hoxd13 (Rno)
- ESR2 (estrogen receptor 2): implicated, IAGP PMID:17579196
- FGF8 (fibroblast growth factor 8): marker via orthology, IEA based on Fgf8 (Rno)
- AR (androgen receptor): implicated, IAGP PMID:15472213; IAGP | marker, IEP PMID:23386417
- GSTT1 (glutathione S-transferase theta 1): implicated, IAGP PMID:21300689
- FGF10 (fibroblast growth factor 10): marker via orthology, IEA based on Fgf10 (Rno)
- SRD5A2 (steroid 5 alpha-reductase 2): implicated, IAGP; IAGP PMID:10514539
- FOS (Fos proto-oncogene, AP-1 transcription factor subunit): marker via orthology, IEA based on Fos (Rno) | marker, IEP PMID:33618583
- FGFR2 (fibroblast growth factor receptor 2): marker via orthology, IEA based on Fgfr2 (Rno)
- GLI3 (GLI family zinc finger 3): marker via orthology, IEA based on Gli3 (Rno)
- GSTM1 (glutathione S-transferase mu 1): implicated, IAGP PMID:21300689

Shown not to apply (1):
- CYP1A1 : not implicated, IAGP PMID:21300689

Further genes annotated to more specific terms (4):
TRIM9, KCTD1, MID1, TRIM67

Disease: hypospadias
A physical disorder characterized by an abnormally placed urethral opening on the underside of the penis or on the perineum.
Identifier: DOID:10892
Synonyms: familial hypospadias; hypospadia
Parent terms: is a physical disorder; is a penile disease; is a Urogenital Abnormalities
Child terms with annotated genes: Opitz GBBB syndrome (3); Guttmacher syndrome (1); scalp-ear-nipple syndrome (1)
